Organism: Mus musculus (genes given as human orthologs)
Source: Harmonizome dataset ENCODE Transcription Factor Binding Site Profiles
Set type: transcription factor binding site profile
Association: gene-transcription factor binding site profile associations by binding of transcription factor near transcription start site of gene in cell line
Measurement: transcription factor DNA-binding by ChIP-seq

Genes (1465):
ATOSA, HSD3B7, CCP110, SPR, PRMT9, ZNF639, KLHDC10, MORF4L2, THBD, DIP2B, ERBB3, PLSCR5, SNRPE, ITGB6, LYZL6, SUPT16H, SNX16, GET1, C1S, RUBCNL, PDK2, SDHAF2, CASP2, DNAJB2, TP53,
RHBDF2, ASL, KCNH1, TESK2, MYOG, CDKAL1, NUP160, TMEM191C, VPS50, GDF15, CFAP68, BLTP2, SRCIN1, GNG10, MRPL45, PGA5, GBP3, MIR129-1, STAT6, C1QBP, OTOS, MED23, FEM1A, STPG1, PKN3,
MISO1, STRA8, CCNC, TMEM260, DPYSL5, PCDHB16, ARL5C, ABHD8, LRRC66, MRM2, TET1, EIF3F, TTC9B, ACCSL, VEGFA, TSFM, HMGCS2, CNTNAP1, SCGB1C1, SSH2, ADK, LRRC71, WRAP53, RAB37, CD6,
MSH4, FGF7, IFITM3, RBM17, ASIC5, PCDHB4, VPS18, NBN, NCAPG, LPCAT3, ACSS2, ATOSB, SEC14L5, BAMBI, BHLHE40, VTA1, POLD2, TIMM22, FRG1, AKT1, PLCL1, PIH1D1, HROB, PLEKHB1, SCARNA8,
TNNI2, NPM3, ANKRD2, SOCS1, MIR338, BSND, SLC5A8, CLCN4, ADPRHL1, TIMM21, MIR615, HOXC10, FBXO34, AOC2, PDS5A, ATP6V0E2, FASTKD5, ESR2, ALDH16A1, IRF5, GIPC3, RPP21, NRTN, UCKL1, PPOX,
PAPSS2, WEE2, TRIM21, LTBP2, POLR2J, PREP, PTPRF, DBNL, SUFU, BCL6B, CIBAR2, SMIM5, ZNF729, PDCD2L, TAS1R1, ARTN, TOP1MT, TRIM31, H4C11, ADCK5, CSK, CD7, MUC1, FNDC5, KRTAP10-7,
CATSPERG, HCRT, SEC31B, DNER, KDM3B, FIG4, MAPT, ZBTB39, CCR4, PPP3R1, MPP2, KIF20B, THCYTX, ZFTRAF1, VPS35L, OR51M1, TNR, HSPB9, TRPM5, NABP2, DUSP13B, IFNB1, EDRF1, PTS, EGR1,
PCDHB7, ZC3H14, RAPGEF1, CFAP299, THBS1, TANGO6, NCEH1, ABTB2, GPRC5B, GCC1, TNNT3, FAM187B, INTS1, IL36G, FLNB, B4GALT7, PCDHB14, PARK7, BDH2, CEACAM1, ATP5ME, TSEN54, CIDEB, PHRF1, IL9R,
TCEA2, LYRM9, PLK4, DENND6B, DGKE, NDUFC1, RARS1, PLEKHG2, BEST1, AGFG1, LACTBL1, RHBDD2, EPPIN, UBE2Q1, TBCC, RASSF5, DOP1B, MTTP, NDUFAF4, MYCL, LETM2, PINLYP, HES2, RGS20, POLE,
LRRC15, C16orf90, NLRX1, SEC24C, CTSO, NDUFV2, GAD1, LTBP1, ASB6, ANGPT4, ZNF638, NFKBIL1, YPEL2, COPS7A, DHX57, PSORS1C2, RPL36A, CRK, TRIM6-TRIM34, TAAR9, GPR160, COL12A1, EMC8, NME1, CD300LG,
GON7, TMPRSS9, GIMAP8, SLC39A9, RRH, FFAR1, TMCO1, REX1BD, IFIT2, WFDC12, PRPH, MIR375, CDS2, RASA4, KDM7A, GPR107, NPR1, STUM, DUSP3, ALDH5A1, CCNY, STX3, SPMIP4, CHRNB4, WDR41,
KCNH4, SHCBP1, GINS4, RFX7, ELF3, DRC12, CCDC88C, COL13A1, HOXC5, ALKBH2, HJURP, SLC9A4, RGMA, SEC14L1, NSFL1C, RIMKLA, PLEKHG5, ABCA2, MYO7A, CCDC97, KIFC1, PYCARD, COA7, RIPOR3, RASL10A,
UBE2I, SLC30A5, CCDC177, TSEN2, EID2B, UCK1, USF3, ARHGAP30, MORN3, ANGPT1, MIR3960, MRPL17, GHR, SNORA44, RHOT1, NAPA, RPGR, NDUFB10, ATAD1, MAN2C1, RPL5, VPS36, CNIH1, SNORA61, PPM1F,
KHK, ERCC4, KIF23, STOML1, ZNF560, WDR70, TSLIG3B, CPED1, RAD51AP1, CDKL4, GTF2H2, SNORD52, TMED2, FMOD, CEP162, PGGHG, MTF1, ARRDC2, ATP6V1G2, UTP25, DGCR6, NTN5, POLR1A, DTNBP1, MTRF1L,
PDLIM7, FLT3LG, ALOXE3, TCAF2, ISLR2, RHOQ, PIK3AP1, UPK1A, CDC42BPG, PCDHB3, ACTR1A, MATCAP2, MAPKAPK3, MUS81, SNX15, TRMO, PRR23A, OXLD1, TRPC4AP, LTB4R2, FAM131B, RRP9, AKAP8L, SYT8, MIR760,
MCM5, SMIM12, ERAP1, PRPF18, S100A7A, TSTD3P, UBA2, ZNF3, SLC35B1, NFIL3, GIMAP5, LRP4, TNFRSF8, PDXP, SLC35E4, IRAK2, SPRYD4, DNAJB9, COPG1, CARS2, GLI1, DENND2B, PLCD3, TMEM14A, COL23A1,
LRRC73, ARRDC3, FYB2, CCDC83, UBE2K, RMND5B, SENP3, GADD45G, TBC1D7, TLCD1, C6orf89, PPFIA4, MAD2L2, DHRS1, ERP27, PEX10, MICAL2, ZNF786, APBA1, OR2AG2, CBL, PIGC, PTGER3, SNX19, LRRC59,
RABEPK, RBP7, PSMC3IP, PSMA1, RASAL1, IAH1, DDIAS, METTL5, MIR425, REV1, ATG101, VIPAS39, EHHADH, ACAA2, AKAP14, TAMM41, CYBRD1, SLC36A1, ALG10B, NHEJ1, THUMPD2, DNAJB5, FJX1, UQCRC1, MYLK4,
P2RY6, POLQ, CELF5, PHOSPHO2, PRRC2A, COG1, PRKCG, BAZ1B, LSMEM1, COMMD1, SCAP, PPRC1, ZMYM2, GNG7, MRGBP, RPS20, TEX264, PTTG1, INSRR, LIF, CLEC4G, CSTL1, NOB1, DERA, MRPL38,
SNF8, GOT2, CHPF, CLPB, HEPACAM2, IFT122, UBR7, HSH2D, MRPL34, PCDHGB3, ILF3, RPL27, MED4, TMOD4, TAPBP, ALDH18A1, NIBAN3, PARL, GNL3L, FBXO43, TRIM46, HSPB6, ORAI1, ARPC5, ARID3A,
RFTN1, TRIM69, CBY1, FERMT3, GALP, TEX22, CREBL2, OR6S1, RAMAC, CUL5, MSRA, TESK1, KDM1A, TSPOAP1, RNF215, NOMO1, VIM, MIEN1, PEX5, BYSL, ZMYND10, RRP1, RXFP3, ARF5, ST6GAL1,
STK4, CABIN1, CLDN20, DUSP23, ABR, FBXO7, GGT7, CKAP2L, BBS1, DAZAP2, TMEM220, FBXO47, H2AC13, KCNQ3, ZMYM5, MYOF, HPS1, TENT5A, NES, LRRC3C, MEGF8, THTPA, GPR157, SCRN2, LRRN3,
SELL, COMTD1, CRH, MC1R, PPA2, PSMD1, PAXBP1, MOB3B, RNF43, SOCS3, AP3M1, MIR143, IRF9, SNRPD1, CWF19L2, IRAK3, CTHRC1, NRXN2, CDH10, FBXO42, SCARNA17, AADAT, ARMC7, ZC2HC1A, DET1,
NPBWR1, EEF2KMT, SAMD4A, CCDC110, CDK9, PLXDC1, CHADL, CALCA, RMC1, NDUFA12, KMT2B, FUCA1, POLE2, PPP2R2D, ACE, BLVRB, COQ2, ADGRF3, C1orf52, KLHDC9, SWAP70, MGLL, TTLL6, NIPAL3, ESCO1,
EFNA1, API5, H3-3A, FNDC9, GAA, NDUFB7, EMP3, NUS1, MORN2, GLOD5, CHKB, RHOF, PAIP2, FNTB, DOCK5, NCBP3, DHX16, GNA14, MYO10, MIR24-2, NCF1, SCN2B, PEX7, ATP6V1D, ARK2N,
POLA2, TSPYL1, LPAR1, PINX1, MIR145, DECR2, AP4E1, GSTO2, SMOC1, RBPMS, FBP2, INSYN2B, ASIC1, ZPBP, PIGV, PABPC4, SCARNA2, KPTN, FAM89B, ATXN1, RYR1, GIPR, TTC5, AAAS, APOB,
FXYD3, RWDD2A, UBE2T, GCSAM, PLRG1, UCHL3, ASXL2, ZAR1L, ZNF251, ADAMTSL5, AJM1, DDX47, EEIG2, METTL2A, FAM174C, ATRAID, SNHG7, SLC10A4, CDH23, IFT46, ARMC5, RBPJL, PTGR1, RABGGTA, BNIP2,
UBR3, PPP6R2, ARL2, CACYBP, CDK18, FANCI, RNF150, RPS14, TLR6, H2BC13, PPP1R13L, NFKB2, DNMT3L, FMNL3, ABCB8, WDR76, SLC12A3, GBP2, CALHM5, CIAO3, PRODH2, RBIS, SLC4A9, TCERG1, INTS14,
MADCAM1, ITPK1, RNF145, CRYZ, BAZ2A, SNORD1C, ATP5MJ, ZNF566, LARS2, CSF3, SNORD83B, PCBP2, SERTAD3, ASGR1, LOC100505767, RDH11, RSAD1, UBE4A, SLC2A5, MTMR6, BID, ASB4, CTDSP1, ABCC8, MPND,
QTRT1, ARHGAP9, SAA3P, WFDC9, PIM1, RPP14, NPDC1, DIAPH1, MBD4, MIR27A, SCAI, RGS3, UTP6, RPS29, TYW3, CRYBA2, YBX2, ZNF764, NME8, TCTN3, OCM, LHFPL7, TRPV2, NIT2, EPHA4,
WNT7B, HIF1AN, NARF, OLFML3, SORT1, PTPN20, ZNF821, BCL2L1, COL1A1, ALDH8A1, MSL3B, RBM4B, SLX1B, C17orf78, M1AP, HSD17B6, FAM161A, ELF4, DDX18, SNORD99, MTX1, VPS26A, TELO2, MIR449A, SUCLG1,
MRPL53, CBR3, AMN, PPY, CENPS, ZC3H10, DLX3, SPNS1, TK1, BRI3BP, HM13, TRMT10A, ADAMTS16, CFTR, PPDPF, ACHE, RNF14, IL12B, SLC2A4, PRND, MCPH1, RNF126, PLPP5, TMEM62, ADSL,
MIR1199, PXN, IFNG, PRR5, C1RL, HSCB, GTSF1L, FAM220A, EXT2, PCDHGA1, PEAR1, CEP70, WDFY2, GUCY1B2, BUD13, PSMG2, TAP2, OGFOD2, TMEM95, ITGA10, LARP1B, MATCAP1, GORASP2, PPP2CB, CROCC,
TTC19, PNISR, AFG2B, FAAP20, AMZ2, RGS9, HTR1A, SLC9A1, PARP9, NGDN, JRK, CFAP276, SLC16A14, CGNL1, SH2D4B, DLG3, NR1I2, PCDHB8, FITM2, DUSP16, EDN1, SNORD53, CD276, COX19, NDUFA3,
KAZALD1, KBTBD13, SMARCD1, NEMP2, RAB2B, VAV2, PTPRU, MAPK9, DACT3, CDK5RAP1, POMC, WSB2, SLC25A38, RBP3, DDX20, SIK2, TBX6, PCNX2, TSPAN1, TMEM11, TLR1, ZNF761, TUBB, PCDHB17P, BCR,
C19orf12, SCNN1G, DNAJC12, ISCU, HCRTR1, HERC4, GNAT1, ATAD3A, CPLANE2, CRB2, JUN, POLD1, GDF5, WIF1, POLR2F, RMP64, GLYCTK, EHD2, CPSF7, LGI4, GPATCH3, IL20RA, CCDC126, NUP133, DTWD2,
RFC5, TAF5, CRBN, ANK3, PTH2R, TMEM247, P2RY13, CHD1L, ARMC9, AMH, C6orf118, SCD5, NAE1, SLC1A4, ATP8B2, KRTCAP2, TM7SF2, YJU2, ITIH1, COL14A1, SLC43A2, AHSA1, TMEM92, CEP120, NMUR1,
CEP164, BTBD16, CDC14A, PSMB5, RELT, TBC1D9B, TMEM278, NPFF, PENK, DNAH1, PIP5K1C, SYPL1, TCIM, LSR, AURKAIP1, BOLA2, KCNA7, SLC7A6, MYO1D, BTBD18, PCDHA6, SMC3, MTFMT, ATG9B, C4orf46,
NUDT1, RPP25L, FAM53B, SNHG12, LRRK1, ZCCHC9, CHD2, SLC26A2, NR6A1, ZBTB34, GPAA1, MC5R, ADPRS, RFC3, CPZ, RPL18A, DOK4, TMEM167B, PCP4, ZC2HC1C, ATOH8, SLC48A1, AQR, MTHFS, DTX4,
TMEM242, CALCOCO2, PLBD2, MRPL11, STIM1, COXFA4L2, LSM11, CCDC124, BBS10, RBM14, RNF8, CIMIP5, SUOX, ETFDH, ARL6IP5, MAN2B2, OPN5, C12orf43, ELOB, WWOX, MICAL3, FERRY3, BCAS2, PMPCB, AP1M2,
LYL1, RBM45, CIPC, SNORD93, MRPS33, POP5, SCARA5, AP5S1, NIPSNAP2, FOXS1, POMK, EPHA1, MYO3B, NUP50, C2orf42, MIGA2, BICDL2, SPATA20, SCN5A, NOP56, ELAPOR1, MXD1, IGFBP3, CDC16, CXCR1,
CST6, RND2, CDIPT, UBE2L6, ZSWIM7, RFWD3, CHEK2, MRM1, PARP3, MARF1, RRM2, VAT1, SLC35F3, CBLC, ARHGDIA, COX14, EXOG, RAB13, MAGT1, POLR2C, ENTPD6, NDUFAF2, EEF2, COX6A1, AFTPH,
ERMP1, PDRG1, GDF2, LRCH1, SELENOI, RFC2, SNORA16A, CCR10, APOL2, ERCC8, PRMT3, THBS3, PSMC6, ODAD1, SORCS2, CSHL1, GATA3, NEK8, LRP10, EXD1, ECT2L, GOLGB1, ERCC1, CCDC137, TMEM170A,
CYP1B1, RTN2, CCDC73, SNORA17A, HDDC3, NR2C1, DTX3L, DTL, DNPEP, TANGO2, GRM8, AIRE, TRAPPC3L, ZNF398, CERCAM, GEMIN4, DHX58, FDXACB1, FMC1, PTCD3, ERCC5, CNN2, TBC1D21, MAFB, ALOX12P2,
METTL17, FAM227A, RTCA, MRPL4, XRCC5, HAPLN2, RCOR1, KCTD11, SLC30A1, GUCA1B, NUDT5, SLC52A3, CASTOR1, NOXA1, STK11, GVINP1, DENR, NONO, DNAJC22, PHYH, PXMP2, EIF3G, HOOK2, H2AC11, ARPC3,
CDC123, CHRM1, NECTIN2, NIFK, TNFAIP3, PCDHA4, ETS2, SUMO3, M6PR, SNX21, PEX26, OCRL, THAP11, EDAR, POP7, FOXD2, DLK2, MCAT, NOP9, HBQ1, EHBP1L1, C1R, KPNA6, RPL7L1, MTFP1,
LMO1, ANKRD46, UPK2, KLHL11, AIPL1, PSMG3, EIF2B5, NOP10, CYP46A1, DYNLT2, NOL9, GOSR1, TRAF5, RCC1, NOPCHAP1, ASPNAT, NOTUM, SMCO1, CXCR4, ANKRD13B, CNMD, SH3GLB1, DCTN1, GRINA, WDR37,
TJP2, DDX46, SLFN12, ESPN, CEP76, DALRD3, IFT38, SNAPC5, MS4A10, ELOVL4, TREX1, SELENOM, ERH, PPP1R42, RAB3IP, ZNF710, METTL25B, PSMB4, FAM133B, DPH7, TMC5, PPP1R14A, GLP2R, DYNLT5, MIR92B,
COL9A2, ACBD4, RFPL4B, CACNB3, KLF16, TPRG1L, CRY1, ADNP, URAD, RALGDS, TKFC, PTK2B, SLC37A1, FAM178B, UBOX5, UNC45A, PGAM5, NME6, KCNG3, XTBD1, MSANTD1, DYNC1LI2, JAGN1, MIR449B, CENPC,
NOL11, TPH2, PIGY, POLR1F, AP1M1, METTL13, S100A14, OSCAR, PCDHGA3, ISG20L2, MIR484, SRR, WDR18, MIR3065, TPGS1, IDNK, DUSP1, DDO, NEMP1, SLX9, ARL8B, SLCO2B1, WDR38, PIP5KL1, MLF2,
AP5B1, CD300LD, APLF, RPP30, PRPSAP1, TRABD2B, C12orf56, POM121, AFMID, IQUB, RRAGA, LOC100505478, HSD17B14, GCLC, H1-6, CENPB, MIR2861, NFX1, AOX1, NT5M, DIP2A, TOX4, U2AF2, CBFA2T3, DUS3L,
RIPOR1, ASAP2, TOR2A, CASKIN2, TRAPPC3, PLEKHO2, S100A6, FBL, VMO1, MYH11, EXOSC6, SH3GL1, TJP3, GMFG, PINK1, H2BC11, LSM2, H2AZ1, MIR148B, TMEM270, CCL1, SECISBP2, GPRASP2, DDX41, BUB1,
TAFA2, NHP2, PDXDC1, NPC1, C16orf46, BECN1, HGFAC, LLGL1, ZC3H7A, ESS2, RTN4, TMEM106C, ELN, CSGALNACT1, BTNL10P, PDZD9, KLK10, ZBP1, GGA1, R3HCC1, MXD3, DNAJB14, ERMARD, CFAP77, DDR1,
C22orf23, PAFAH2, GIMAP3P, FES, APMAP, ATP5PB, ADAR, PYROXD1, TMEM232, CFAP97D1, TSC1, NTRK1, SRP9, ZSCAN21, KIFC2, SLC5A6, INTS7, TSHR, PPM1J, WDR77, MIR449C, GNPDA1, SWI5, EIF2S1, NPL,
HDAC10, B9D1, TMED4, DYNLL2, GFI1B, RBAK, FAM151B, LMOD3, PIGO, CHCT1, SMG6, H4C3, RBM46, GTF3C6, FANCA, PTGDR2, ATP5MC2, LTBP4, KLHL24, STXBP3, RPL26, PSTK, SUDS3, BLOC1S4, SNCG,
CDH24, PSMD6, NOG, RAE1, TIMCC, INKA1, CUEDC2, MARCHF9, FAF2, MAML2, MED20, TMEM50A, PGM3, TM4SF5, DHX8, PRSS57, MYO1H, PIEZO1, MAPKBP1, OPRD1, IL6, TGFBR1, MTHFD2, TMEM87B, TIPE2,
SMPDL3A, PPP4R3B, RGCC, TEX261, RPL38, ATP9A, SERPINB1, EFNA4, AANAT, RPL36, RAB27A, GJC2, SAMD4B, RTN4RL1, IGSF11, MIPEP, PRCP, RNF41, ZBTB45, GLIPR2, BPI, RNASEL, RPL11, KDELR1, MFAP1,
C1QC, SNORD110, GOLGA2, KIF26B, GBGT1, MEAK7, GOT1L1, NPR2, CABP1, CRIPTO, CORO2A, EFNB1, TBL3, THEM6, MARS1, IGFBP4, GYPA, RBM28, MAFA, SCN3A, SAMD9L, PPM1N, DUOXA1, HMG20B, IDUA,
KIDINS220, VKORC1, FAM234A, PLEC, NT5C1A, DRC2, CRLS1, CIROZ, CHP1, MTMR9, CDIP1, SYS1, CFAP210, MRPL9, PCDHGB7

Gene list: CTCF_CH12.LX_mm9_3
